Organism: Homo sapiens
Source: HGNC gene groups

Members (2):
- CECR2 (CECR2 histone acetyl-lysine reader)
- SMARCA1 (SNF2 related chromatin remodeling ATPase 1)

Gene group: CERF complex
The CERF complex has intrinsic nucleosome-dependent ATPase activity and remodels chromatin in an ATP-dependent fashion. References: PMID:15640247.
Identifier: HGNC group 3335
Parent terms: subgroup of ISWI complexes
